Gene list: coated vesicle
Species: Homo sapiens
Database: Harmonizome dataset GO Cellular Component Annotations 2025
Description: Small membrane-bounded organelle formed by pinching off of a coated region of membrane. Some coats are made of clathrin, whereas others are made from other proteins. (Gene Ontology, GO_0030135)
Link: http://amigo.geneontology.org/amigo/term/GO:0030135
Set type: cellular component
Association: gene-cellular component associations from curated gene annotations
Measurement: association by literature curation

Genes (85):
AAK1, AP1G1, AP1M1, AP1M2, CLTC, CLTCL1, CLVS1, CLVS2, CNIH4, COL7A1, CTSC, CTSZ, DAB2, DDHD2, DENND1A, DNAJC6, DNM2, ECPAS, EPN3, ERGIC1, ERGIC2, ERGIC3, F5, F8, FCHO1,
FCHO2, GAK, GAS7, GGA2, GOLGA2, GPR107, HAX1, HIP1, HIP1R, HSPD1, IER3IP1, KLHL12, LMAN1, LMAN1L, LMAN2, LMAN2L, LMBRD1, MALL, MLC1, NUMB, OCRL, PHETA1, PHETA2, PICALM, PIK3C2A,
SCAMP1, SEC23IP, SEC31A, SERPINA1, SGIP1, SLC28A2, SLC2A4, SNAP91, SNX18, SNX3, SNX9, SORT1, STX17, STX6, SURF4, TEPSIN, TEX261, TMED1, TMED10, TMED2, TMED3, TMED4, TMED5, TMED6, TMED7,
TMED9, TNK2, VAMP2, VAMP3, VMA22, VPS33B, VPS41, VTI1A, YIF1A, YIF1B
